GO term: transcription by RNA polymerase II
Species: Rattus norvegicus
Database: Gene Ontology annotations
Description: The synthesis of RNA from a DNA template by RNA polymerase II (RNAP II), originating at an RNA polymerase II promoter. Includes transcription of messenger RNA (mRNA) and certain small nuclear RNAs (snRNAs).
Identifier: GO:0006366
Synonyms: transcription from Pol II promoter; transcription from RNA polymerase II promoter
Parent terms: is a DNA-templated transcription
Child terms with annotated genes: RNA polymerase II promoter clearance (9); transcription initiation at RNA polymerase II promoter (157); transcription elongation by RNA polymerase II (90); termination of RNA polymerase II transcription (7); mRNA transcription by RNA polymerase II (45); snRNA transcription by RNA polymerase II (9); transcription pausing by RNA polymerase II (6)
Aspect: biological process
Evidence codes: IBA biological aspect of ancestor; IDA direct assay; IEA electronic annotation; IMP mutant phenotype; ISO sequence orthology; ISS sequence or structural similarity; TAS traceable author statement

Genes annotated directly (34):
- Scaf8 (SR-related CTD-associated factor 8): involved in, IMP PMID:8692929
- Lcorl (ligand dependent nuclear receptor corepressor-like): acts upstream of or within, ISO | involved in, IEA
- Xbp1 (X-box binding protein 1): involved in, IDA PMID:15486293; IEA; ISO
- Rbmxl1 (Rbmx like 1): involved in, ISS
- Gtf2h1 (general transcription factor IIH subunit 1): involved in, IDA PMID:7553866; IBA; ISO
- Jund (JunD proto-oncogene, AP-1 transcription factor subunit): involved in, IMP PMID:10830307; IEA
- Pou3f4 (POU class 3 homeobox 4): involved in, IDA PMID:9372951
- Chd5 (chromodomain helicase DNA binding protein 5): involved in, IMP PMID:21931736
- Fos (Fos proto-oncogene, AP-1 transcription factor subunit): involved in, IMP PMID:10830307
- Cdk7 (cyclin-dependent kinase 7): involved in, IDA PMID:7553866
- Stat5b (signal transducer and activator of transcription 5B): involved in, IDA PMID:11064147
- Taf7 (TATA-box binding protein associated factor 7): acts upstream of or within, ISO | involved in, IEA; ISO
- Polr2e (RNA polymerase II, I and III subunit E): involved in, ISS; IBA; IEA; ISO
- Hnf1a (HNF1 homeobox A): involved in, IDA PMID:14561216
- Msx2 (msh homeobox 2): involved in, IDA PMID:7877617
- Jun (Jun proto-oncogene, AP-1 transcription factor subunit): involved in, IMP PMID:10830307; IDA PMID:14512277; IEA
- Gtf2f2 (general transcription factor IIF subunit 2): involved in, IDA PMID:1429731; IDA PMID:7553866; IEA; ISO
- Polr2f (RNA polymerase II, I and III subunit F): involved in, TAS PMID:10393248; ISS; IBA; IEA; 1 more
- Scaf1 (SR-related CTD-associated factor 1): involved in, IMP PMID:8692929
- Fosl2 (FOS like 2, AP-1 transcription factor subunit): involved in, IMP PMID:10830307
- Junb (JunB proto-oncogene, AP-1 transcription factor subunit): involved in, IMP PMID:10830307; IEA
- Polr2l (RNA polymerase II, I and III subunit L): involved in, IBA; ISO
- Polr2c (RNA polymerase II subunit C): involved in, IBA; IEA; ISO
- Tbp (TATA box binding protein): acts upstream of or within, ISO | involved in, ISO
- Phrf1 (PHD and ring finger domains 1): involved in, IMP PMID:8692929
- Fosb (FosB proto-oncogene, AP-1 transcription factor subunit): involved in, IMP PMID:10830307
- Ahr (aryl hydrocarbon receptor): involved in, IDA PMID:7812217; IEA; ISO
- Nkx6-1 (NK6 homeobox 1): involved in, IMP PMID:15883383
- Polr2k (RNA polymerase II, I and III subunit K): acts upstream of or within, ISO | involved in, ISO
- Pou4f1 (POU class 4 homeobox 1): involved in, TAS PMID:15492043
- Polr2j (RNA polymerase II subunit J): involved in, IEA; IBA; ISO
- Myc (MYC proto-oncogene, bHLH transcription factor): involved in, IDA PMID:15139290
- Pdx1 (pancreatic and duodenal homeobox 1): involved in, IMP PMID:15151993
- Stat5a (signal transducer and activator of transcription 5A): involved in, IDA PMID:11064147

Genes annotated directly: involved in, IEA; ISO (16):
- Gcm1 (glial cells missing transcription factor 1)
- Polr2i (RNA polymerase II subunit I)
- Gtf2h4 (general transcription factor 2H subunit 4)
- Gcm2 (glial cells missing transcription factor 2)
- Gtf2e2 (general transcription factor IIE subunit 2)
- Ldb1 (LIM domain binding 1)
- Polr2a (RNA polymerase II subunit A)
- Ercc2 (ERCC excision repair 2, TFIIH core complex helicase subunit)
- Gtf2e1 (general transcription factor IIE subunit 1)
- Fam170a (family with sequence similarity 170, member A)
- Taf1 (TATA-box binding protein associated factor 1)
- Polr2b (RNA polymerase II subunit B)
- Polr2d (RNA polymerase II subunit D)
- Nfkbiz (NFKB inhibitor zeta)
- Edn1 (endothelin 1)
- Nkx2-8 (NK2 homeobox 8)

Genes annotated directly: involved in, IEA (22):
Brf2, Ell2l1, Eloa, Gtf2i, Gtf2ird1, Med16, Nfil3, Prdm4, Prrx1, Prrx2, Rpap1, Snapc2, Snapc5, Supt16h, Supt3h, Taf13, Taf4, Taf4b, Taf9b, Tbpl1, Tbpl2, Znf768

Genes annotated directly: involved in, ISS; ISO (5):
Cdk9, Ercc3, Gtf2h2, Gtf2h3, Polr2g

Genes annotated directly: involved in, ISO (14):
- Arrb2 (arrestin, beta 2)
- Ccnk (cyclin K)
- Cdk12 (cyclin-dependent kinase 12)
- Ets1 (ETS proto-oncogene 1, transcription factor)
- Glis3 (GLIS family zinc finger 3)
- Gtf2a1 (general transcription factor 2A subunit 1)
- Gtf2a2 (general transcription factor 2A subunit 2)
- LOC120098305 (DNA-directed RNA polymerases I, II, and III subunit RPABC3-like)
- Med4 (mediator complex subunit 4)
- Nfix (nuclear factor I X)
- Polr2h (RNA polymerase II, I and III subunit H)
- Rbmx (RNA binding motif protein, X-linked)
- Tfdp1 (transcription factor Dp-1)
- Thra (thyroid hormone receptor alpha)

Genes annotated directly: involved in, ISS; IEA; ISO (4):
Ddx21, Ell3, Gtf2b, Lhx1

Genes annotated directly: involved in, IBA (4):
Gtf2h5, Drap1, Polr2sl1, LOC120103497

Genes annotated directly: acts upstream of or within, ISO (7):
Foxe3, Hif3a, Lcor, Med24, Ndp, Pou5f1, Stat3

Further genes annotated to more specific terms (213):
Ctr9, Zbtb1, Maz, Kdm1b, Esr1, Phf2, Ctcfl1, LOC134483254, Kdm5a, Wdr82, LOC134483213, Setd2, ENSRNOG00000066836, Tcea3, Ints4, Sirt7, Usp15, Atf2, Eny2, Usp7, LOC134483117, Mnat1, Ice2, Med1, Tfcp2,
Zmpste24, Taf8, Rtf1, Spi1, Ogg1, Atf4, Smarcd1, Skic8, Rara, LOC134483125, LOC134483230, Atad2b, Rprd1b, Trmt112, Supt5h, Eaf1, Elobl3, Tp53, Tcea1, Ap3b1, Polr2m, Fam47e, Pabpc1l, Padi2, Elof1,
Flna, Eaf2, Taf5, Ints13, Ncbp2, Egr1, Dr1, Ints3, Ash2l, LOC134483490, Gtf2a1l, Taf9, Ppp2ca, Sphk2, Ints2, Anxa2, Armc5, Ice1, Rprd1a, Rbbp5, Elob, S100a10, Ep300, Vdr, Atad2,
Zmynd11, Ints1, Ints10, Elobl7, ENSRNOG00000068353, Tox4, Brd7, Iws1, Tet3, Znhit1, Leo1, Sp1, Ints14, LOC134483147, LOC134483149, Pcid2, Ints15, Ints7, Ncbp1, Ssu72, Ssrp1, LOC134483598, Nelfcd, Nelfa, Adrm1,
LOC134483577, Hira, Ints12, Ints9, Ints8, Kmt2a, LOC134483184, Aicda, Setx, Brd2, Ints5, Asf1a, Dpy30, Taf6, Creb1, Fam47a, Taf2, Nr1h3, LOC134483161, Kdm2a, Thrb, Elobl9, Hemk2, Enpp1, Ppp1r10,
Taf11l1, Usp21, Pparg, Nelfb, Zc3h8, Ints6, Brd3, Asf1b, Snapc3, LOC134483481, Sart3, LOC134483148, Taf12, Cdk11bl1, Cdc73, Rxra, Taf6l, Men1, Cdk11b, Kat7, Apex1, Eloc, LOC134483124, Wdr5, LOC134483257,
Taf11, Paf1, Nr3c1, Ell, Prmt3, LOC134483182, Gtf2f1, Tcea2, LOC134479390, Vps72, Pcf11, Apobec2, Noc2l, Arid5b, Taf7l, Sox10, Rbm14, Ell2, Smarcb1, Apobec1, LOC134483217, Tet2, Tet1, Sub1, Xrn2,
Smarca4, Kat8, Ccnh, Tceanc, Ncoa1, Taf10, Myocd, Slc25a2, Macroh2a1, Tceanc2, Ppp1ca, Rbx1, LOC134483256, Supt4h1, LOC134483601, Med8, LOC134483586, Epop, Ints11, Nelfe, Sgf29, Wbp2, Rad54l2, Snapc4, Glyr1,
LOC134483171, LOC134483489, Hltf, C5ar1, LOC102552474, Taf8l1, LOC134480734, ENSRNOG00000064241, Supt6h, Ppp2r1a, Zic3, Srebf1, Taf3
